Transcription factor: RXRA (retinoid X receptor alpha)
Species: Homo sapiens
Database: ChEA3 tissue library, colon
Content: genes co-expressed with the factor in samples of this tissue

Co-expressed genes (300):
RNPEPL1, NADK, STIM1, CTDSP2, ELF4, KLF13, RETREG2, WDTC1, FOXO4, EEIG1, PRKCD, PGAP6, RPS6KA1, IL6R, MBD6, FAM53B, MBOAT7, UBXN6, ZNF592, MARCHF8, ARHGEF11, LDLRAP1, TTC31, VPS26B, SUN2,
MAP3K11, MSL1, SIDT2, ZDHHC7, HLA-A, AGPAT3, N4BP1, ITPK1, DGCR2, ATXN7L3, SLC44A2, TADA2B, CSK, AP5B1, TMEM250, CAPN15, ANXA11, VSIR, MGAT4B, KMT2B, WDR37, TMEM94, MXD4, LRP10, EFHD2,
PSKH1, PSD4, NHERF1, KIAA2013, PPP6R2, VAMP2, ADD1, PTPRJ, ZER1, PSAP, MAU2, ARHGAP27, SLC35E2B, MYO9B, FLOT2, SAP30L, RFX1, HLA-C, USF2, BAHD1, USP19, SETD1B, VPS37C, LFNG, TATDN2,
DGKQ, GRAMD4, BTBD2, TYK2, DGKD, RARA, HLA-E, ZFAND3, CTBP1, EHBP1L1, GNA11, IFNGR2, DNAJC5, PITPNM1, CTDSP1, PACSIN2, RNF44, PTK2B, PHF2, UBN1, ITM2B, SECTM1, ZDHHC18, SEPTIN9, AMDHD2,
ARFGAP2, CLSTN1, DNM2, STK38, SEPHS2, RNF31, SLC12A7, CH507-9B2.9, PFKL, LRCH4, RXRB, WDR1, ARAP1, IL4R, LASP1, SLC9A8, XKR8, MINK1, CCNDBP1, ERGIC1, TLE5, TNIP1, ANKRD13A, HPS1, TPRG1L,
EIF4E3, ZBTB22, DBNL, RP11-2C24.9, REXO1, PLCL2, FLII, MADD, SLC9A1, CAPN1, UPF1, DENND1C, DENND4B, XPO6, OTUD5, PNPLA6, RNF10, STAT5B, TINF2, CTSZ, RAB43, FBXW5, MLLT6, MAP2K2, ATG16L2,
FBRS, ARPC4, GNB2, GAK, WASF2, INPPL1, ATP2A3, TNFRSF1B, SMPD3, TXNIP, ABTB1, AGER, PRR14, TNK2, DGKZ, PRKACA, ZNF276, SLC66A2, FLOT1, SRC, PYGO2, ZFYVE28, CAMTA2, RAB4B, HECA,
HNRNPUL2, ULK1, SNX1, NHSL3, MAML1, GBA2, ESRRA, ARHGEF2, CHKB-CPT1B, AKAP17A, ZNF862, HLA-B, METRNL, YPEL3, PBX2, OXER1, SLC45A4, NCK2, CIC, ULK3, SSBP3, ADAM8, UCK1, CCDC88C, TMSB4X,
SAP25, GRK2, ZFYVE27, WBP1L, STK11, SDF4, RP4-669L17.8, ARHGAP45, RAB37, PRR12, EGLN2, BTN3A1, ACVR1B, CRTC1, ATF6B, PNPLA2, CAMKK2, TMEM259, CRAT, PLXNB2, SLC12A9, TMEM50A, PLEKHO2, TBCC, WDR81,
RP11-206L10.2, OSCAR, ZNF467, CDIPT, ZNF524, PRKD2, SLC8B1, CC2D1B, RAB5B, LLNLF-173C4.1, CDC42SE1, ATG2A, EIF4EBP2, STK10, RP11-34P13.15, PLCB2, STRADB, AGO4, MYO1F, MMP15, CIRBP, RIN3, VPS51, MBP, DMTN,
ARHGEF1, MAPK13, SLC38A10, FMNL1, PITPNM2, GMEB2, ZBTB7B, CORO1B, WASHC2C, GLT1D1, ADGRE5, TBC1D10B, USP21, NAGPA, NCF1B, MNDA, SOWAHD, PREX1, ITGAM, FRAT1, PPP6R1, RP11-1094M14.8, MPPE1, GPR27, PCP2,
NCF2, RNF149, HCK, RAF1, IQSEC1, LIMK2, EZH1, MXD1, RGL2, TRIM25, GSK3A, MGRN1, PLCD3, ST14, PPM1M, DTX4, CBX7, UBE3B, DAB2IP, TLE3, RERE, RAB11FIP4, ABHD17A, MKNK2, ARRDC2
